Organism: Gallus gallus
Source: miEAA, miRBase Seed family mature

microRNAs (1):
- gga-miR-1451-3p

microRNA set: GUAACUC
